# bulbus arteriosus

Organism: Danio rerio
Source: Alliance of Genome Resources curated wild-type expression
Aspect: zebrafish anatomy

Multi-tissue structure that consists of three layers and through which the blood exits the heart. The bulbus arteriosus is a pear shaped chamber that functions as a capacitor, maintaining continuous blood flow into the gill arches.

Genes expressed here (54):
- tbx18 (T-box transcription factor 18): (Larval:Day 5, RNA in situ) PMID:32084358
- cemip2 (cell migration inducing hyaluronidase 2): (Hatching:Long-pec, RNA in situ) PMID:21896629
- tbx1 (T-box transcription factor 1): (Hatching:Pec-fin, RNA in situ) PMID:16323078; (Hatching:Pec-fin, RNA in situ) PMID:22113051; 1 more
- tbx20 (T-box transcription factor 20): (Hatching:Long-pec, RNA in situ) PMID:19158954; (Larval:Protruding-mouth, RNA in situ) PMID:19158954
- has2 (hyaluronan synthase 2): (Larval:Protruding-mouth, RNA in situ) PMID:30036562
- nrp1a (neuropilin 1a): (Larval:Day 5, RNA in situ) PMID:32084358
- ltbp1 (latent transforming growth factor beta binding protein 1): (Hatching:Long-pec, RNA in situ) PMID:35098309; (Larval:Protruding-mouth, RNA in situ) PMID:35098309
- dre-mir-21-1 (microRNA 21-1): (Larval:Protruding-mouth, RNA in situ) PMID:23748970
- fhl1a (four and a half LIM domains 1a): (Hatching:Long-pec, RNA in situ) PMID:23438903
- tagln (transgelin): (Larval:Day 4, RNA in situ) PMID:19539756; (Larval:Protruding-mouth, RNA in situ) PMID:34400136
- notch1b (notch receptor 1b): (Larval:Protruding-mouth, RNA in situ) PMID:27343557; (Larval:Protruding-mouth, RNA in situ) PMID:21730303; 2 more
- klf2a (KLF transcription factor 2a): (Larval:Day 5, RNA in situ) PMID:32249387; (Larval:Day 5, RNA in situ) PMID:26506092; 9 more
- adap2 (ArfGAP with dual PH domains 2): (Larval:Protruding-mouth, RNA in situ) PMID:24711647; (Hatching:Long-pec, RNA in situ) PMID:24711647
- fbln5 (fibulin 5): (Larval:Protruding-mouth, RNA in situ) PMID:32990594; (Hatching:Long-pec, RNA in situ) PMID:22771579
- gamt (guanidinoacetate N-methyltransferase): (Adult, RNA in situ) PMID:20409172; (Adult, immunohistochemistry) PMID:20409172
- sema3fb (sema domain, immunoglobulin domain (Ig), short basic domain, secreted, (semaphorin) 3Fb): (Larval:Day 5, RNA in situ) PMID:32084358
- klf2b (KLF transcription factor 2b): (Larval:Days 7-13, RNA in situ) PMID:32249387; (Larval:Day 5, RNA in situ) PMID:32249387; 2 more
- wnt9b (wingless-type MMTV integration site family, member 9B): (Hatching:Long-pec, RNA in situ) PMID:29056552
- ltbp3 (latent transforming growth factor beta binding protein 3): (Larval:Day 5, RNA in situ) PMID:35098309; (Hatching:Long-pec, RNA in situ) PMID:21623370; 5 more
- hcn4 (hyperpolarization activated cyclic nucleotide gated potassium channel 4): (Hatching:Long-pec, RNA in situ) PMID:29361575
- prkd2 (protein kinase D2): (Larval:Protruding-mouth, RNA in situ) PMID:21730303
- hspb7 (heat shock protein family B (small) member 7): (Hatching:Long-pec, RNA in situ) PMID:18161059
- myh7 (myosin heavy chain 7): (Adult, RT-PCR) PMID:26815362
- rgs5a (regulator of G protein signaling 5a): (Adult, RNA in situ) PMID:26815362; (Adult, RT-PCR) PMID:26815362
- thbs1a (thrombospondin 1a): (Larval:Day 5, RT-PCR) PMID:35098309
- mustn1b (musculoskeletal, embryonic nuclear protein 1b): (Hatching:Long-pec, RNA in situ) PMID:27565701
- crip2 (cysteine rich protein 2): (Pharyngula:High-pec, RNA in situ) PMID:24823359; (Hatching:Long-pec, RNA in situ) PMID:24823359
- vim (vimentin): (Adult, immunohistochemistry) PMID:9860133
- iqgap1 (IQ motif containing GTPase activating protein 1): (Larval:Day 5, RNA in situ) PMID:26286209
- tab2 (TGF-beta activated kinase 1 (MAP3K7) binding protein 2): (Hatching:Long-pec, RNA in situ) PMID:20493459
- tgfbr2a (transforming growth factor beta receptor 2a): (Larval:Day 5, RT-PCR) PMID:35098309
- piezo2a (piezo-type mechanosensitive ion channel component 2a): (Larval:Day 4, RNA in situ) PMID:32251670
- bmp4 (bone morphogenetic protein 4): (Hatching:Pec-fin, RNA in situ) PMID:23418350; (Larval:Protruding-mouth, RNA in situ) PMID:30036562; 11 more
- klf4 (KLF transcription factor 4): (Larval:Protruding-mouth, RNA in situ) PMID:21730303
- tnnt2a (troponin T type 2a (cardiac)): (Larval:Protruding-mouth, immunohistochemistry) PMID:31796423
- mylka (myosin, light chain kinase a): (Larval:Days 21-29, immunohistochemistry) PMID:37679366
- serpine1 (serpin peptidase inhibitor, clade E (nexin, plasminogen activator inhibitor type 1), member 1): (Larval:Day 5, RT-PCR) PMID:35098309
- slc6a8 (solute carrier family 6 member 8): (Adult, RNA in situ) PMID:20409172
- tgfb1b (transforming growth factor, beta 1b): (Larval:Day 5, RT-PCR) PMID:35098309
- acta2 (actin alpha 2, smooth muscle): (Larval:Day 4, RNA in situ) PMID:19539756
- vcana (versican a): (Larval:Protruding-mouth, RNA in situ) PMID:30036562
- dre-mir-143-1 (microRNA 143-1): (Larval:Protruding-mouth, RNA in situ) PMID:20460367; (Hatching:Long-pec, RNA in situ) PMID:20460367; 1 more
- trpc1 (transient receptor potential cation channel, subfamily C, member 1): (Larval:Protruding-mouth, RNA in situ) PMID:18378501
- gja1b (gap junction protein alpha 1b): (Hatching:Long-pec, RNA in situ) PMID:15895415; (Hatching:Pec-fin, RNA in situ) PMID:15895415
- tcf21 (transcription factor 21): (Larval:Day 5, RNA in situ) PMID:32084358
- elna (elastin a): (Larval:Day 4, RNA in situ) PMID:26783159; (Larval:Day 4, RNA in situ) PMID:17112714; 4 more
- hnf1ba (HNF1 homeobox Ba): (Hatching:Long-pec, RNA in situ) PMID:18479184
- tbx2b (T-box transcription factor 2b): (Hatching:Long-pec, RNA in situ) PMID:29361575; (Hatching:Long-pec, RNA in situ) PMID:29400650; 2 more
- acana (aggrecan a): (Larval:Day 4, RNA in situ) PMID:28986054
- metrn (meteorin, glial cell differentiation regulator): (Larval:Day 6, RNA in situ) PMID:34793438; (Hatching:Long-pec, RNA in situ) PMID:34793438; 1 more
- cdh2 (cadherin 2, type 1, N-cadherin (neuronal)): (Larval:Protruding-mouth, RNA in situ) PMID:16719917
- nrp2a (neuropilin 2a): (Larval:Day 5, RNA in situ) PMID:32084358
- elnb (elastin b): (Larval:Protruding-mouth, RT-PCR) PMID:32843646; (Larval:Days 14-20, immunohistochemistry) PMID:37679366; 19 more
- spp1 (secreted phosphoprotein 1): (Larval:Protruding-mouth, RNA in situ) PMID:27343557; (Larval:Protruding-mouth, RNA in situ) PMID:21730303; 3 more

Identifier: ZFA:0000173
Synonyms: cardiac outflow tract; outflow tract; truncus
Parent terms: is a anatomical entity; is a multi-tissue structure; part of heart
